Organism: Drosophila melanogaster
Source: FlyEnrichr library GO Molecular Function 2018
Set type: genes annotated to a Gene Ontology molecular function

Genes (46):
- Atg13 (Autophagy-related 13)
- Atg17 (Autophagy-related 17)
- CG16903 (uncharacterized protein)
- CG8441 (uncharacterized protein)
- CG9286 (uncharacterized protein)
- chif (chiffon)
- CkIIbeta (Casein kinase II beta subunit)
- CycA (Cyclin A)
- CycB (Cyclin B)
- CycB3 (Cyclin B3)
- CycC (Cyclin C)
- CycD (Cyclin D)
- CycE (Cyclin E)
- CycG (Cyclin G)
- CycH (Cyclin H)
- CycJ (Cyclin J)
- CycK (Cyclin K)
- CycT (Cyclin T)
- CycY (Cyclin Y)
- Elp1 (Elongator complex protein 1)
- Elp3 (Elongator complex protein 3)
- Elp4 (Elongator complex protein 4)
- gnu (giant nuclei)
- koko (kokopelli)
- l(2)gl (lethal (2) giant larvae)
- mats (mob as tumor suppressor)
- mnb (minibrain)
- pcs (parcas)
- Pdk1 (Phosphoinositide-dependent kinase 1)
- Pka-R1 (Protein kinase, cAMP-dependent, regulatory subunit type 1)
- RpLP1 (Ribosomal protein LP1)
- Ssl (Suppressor of Stellate-like)
- Ste:CG33236 (Ste:CG33236)
- Ste:CG33237 (Ste:CG33237)
- Ste:CG33238 (Ste:CG33238)
- Ste:CG33239 (Ste:CG33239)
- Ste:CG33240 (Ste:CG33240)
- Ste:CG33241 (Ste:CG33241)
- Ste:CG33242 (Ste:CG33242)
- Ste:CG33243 (Ste:CG33243)
- Ste:CG33244 (Ste:CG33244)
- Ste:CG33245 (Ste:CG33245)
- Ste:CG33246 (Ste:CG33246)
- Ste:CG33247 (Ste:CG33247)
- SteXh:CG42398 (SteXh:CG42398)
- trbl (tribbles)

Gene list: protein kinase regulator activity (GO:0019887)
